Gene set: gip
Species: Homo sapiens
Database: Harmonizome dataset GeneRIF Biological Term Annotations
Description: Stops, prevents or reduces the activity of any enzyme that catalyzes the hydrolysis of GTP to GDP and orthophosphate. (Gene Ontology, GO_0005095)
Set type: biological term
Association: gene-biological term associations from literature-supported statements describing functions of genes
Measurement: association by literature curation

Genes (23):
- ADGRB2 (adhesion G protein-coupled receptor B2)
- AKT1 (AKT serine/threonine kinase 1)
- C1QTNF1 (C1q and TNF related 1)
- CCK (cholecystokinin)
- CREB1 (cAMP responsive element binding protein 1)
- CRTC2 (CREB regulated transcription coactivator 2)
- EDN1 (endothelin 1)
- GCG (glucagon)
- GIP (gastric inhibitory polypeptide)
- GIPR (gastric inhibitory polypeptide receptor)
- GLP1R (glucagon like peptide 1 receptor)
- HSD11B1 (hydroxysteroid 11-beta dehydrogenase 1)
- INS (insulin)
- KCNA4 (potassium voltage-gated channel subfamily A member 4)
- LPL (lipoprotein lipase)
- MAP3K5 (mitogen-activated protein kinase kinase kinase 5)
- MAPK14 (mitogen-activated protein kinase 14)
- MAPK8 (mitogen-activated protein kinase 8)
- NTS (neurotensin)
- PYY (peptide YY)
- SCT (secretin)
- TAX1BP3 (Tax1 binding protein 3)
- TCF7L2 (transcription factor 7 like 2)
